Organism: Homo sapiens
Source: miEAA, miRWalk Pathways mature

microRNAs (49):
hsa-miR-210-3p, hsa-miR-98-5p, hsa-miR-1-3p, hsa-let-7a-5p, hsa-miR-125a-5p, hsa-miR-335-5p, hsa-miR-132-3p, hsa-miR-9-5p, hsa-let-7g-5p, hsa-miR-122-5p, hsa-miR-504-5p, hsa-miR-196a-5p, hsa-miR-93-3p, hsa-miR-21-5p, hsa-miR-361-5p, hsa-miR-125b-5p, hsa-miR-133a-3p, hsa-miR-155-5p, hsa-miR-15b-5p, hsa-miR-193b-3p, hsa-miR-30d-5p, hsa-miR-320c, hsa-miR-15a-5p, hsa-miR-375-3p, hsa-miR-421,
hsa-miR-30c-5p, hsa-miR-149-5p, hsa-miR-192-5p, hsa-miR-92a-3p, hsa-miR-221-3p, hsa-miR-27a-3p, hsa-miR-138-5p, hsa-miR-16-5p, hsa-miR-26b-5p, hsa-let-7e-5p, hsa-miR-423-3p, hsa-miR-106b-5p, hsa-miR-34a-5p, hsa-miR-19b-1-5p, hsa-miR-146a-5p, hsa-miR-130b-3p, hsa-miR-106a-5p, hsa-miR-484, hsa-miR-215-5p, hsa-miR-148a-3p, hsa-miR-146b-5p, hsa-miR-128-3p, hsa-miR-7-5p, hsa-miR-877-3p

microRNA set: WP384 Apoptosis Modulation by HSP70
